# SMARCA4 (SWI/SNF related BAF chromatin remodeling complex subunit ATPase 4)

Organism: Homo sapiens
Source: TransmiR v3, literature

Activated microRNAs (1):
- hsa-mir-222: A549, ChIP; PMID 34240140

Repressed microRNAs (1):
- hsa-mir-550a: PMID 25961913
